Organism: Homo sapiens
Source: Enrichr library PFOCR Pathways 2023
Set type: genes read from a pathway figure of a published paper
Resource: https://pfocr.wikipathways.org/

Genes (10):
- USP4 (ubiquitin specific peptidase 4)
- OTULIN (OTU deubiquitinase with linear linkage specificity)
- USP48 (ubiquitin specific peptidase 48)
- TRAF6 (TNF receptor associated factor 6)
- TRAF2 (TNF receptor associated factor 2)
- MYD88 (MYD88 innate immune signal transduction adaptor)
- FADD (Fas associated via death domain)
- RIPK1 (receptor interacting serine/threonine kinase 1)
- TRADD (TNFRSF1A associated via death domain)
- TAB1 (TGF-beta activated kinase 1 (MAP3K7) binding protein 1)

Set: PMC7108389 F4
Study: PMC7108389
